Pathway: BIOCARTA_NTHI_PATHWAY
Species: Homo sapiens
Database: MSigDB C2, Enrichment Map gene sets

Genes (21):
SMAD4 TGFBR2 CXCL8 NFKB1 TGFBR1 NR3C1 NFKBIA MAP3K7 TNF EP300 MAP3K14 MAP2K3 MYD88 RELA MAPK14 CHUK MAPK11 CREBBP IKBKB MAP2K6 IL1B
